Curated Gene Ontology annotations of one organism
Evidence codes: EXP inferred from experiment; ISS sequence or structural similarity

extracellular region (cellular component, GO:0005576)
- P0C603 (Boigatoxin-A): located in, EXP PMID:12955733
- Q06ZW0 (Denmotoxin): located in, EXP PMID:16864572

glutaminyl-peptide cyclotransferase activity (molecular function, GO:0016603)
- QPCT (Glutaminyl-peptide cyclotransferase): enables, ISS

zinc ion binding (molecular function, GO:0008270)
- QPCT: enables, ISS

protein maturation (biological process, GO:0051604)
- QPCT: involved in, ISS

Organism: Boiga dendrophila
